negative regulation of toll-like receptor signaling pathway (GO:0034122)
Homo sapiens, miEAA, GO Annotations mature

microRNAs (2):
hsa-miR-17-5p, hsa-miR-19a-3p
